Organism: Homo sapiens
Source: Harmonizome dataset COSMIC Cell Line Gene Mutation Profiles
Set type: cell line
Association: gene-cell line associations by mutation of gene in cell line
Measurement: gene mutation by data aggregation

Genes (516):
RBFOX2, MYOF, GABRR1, SVOPL, RPRM, OR2T27, PRMT3, RLN2, OR2L13, TBCC, CAMTA1, ZNF100, LHX8, PDZD2, WDR37, KLHL36, CLCC1, SLC35H1, ZNF804B, PLEKHA6, WDR33, TNP1, DPT, GCKR, VWA5B1,
PTPDC1, GSDMA, OR51G1, ME1, CDC27, ANKRD50, SDS, UBE2F, DENND2A, NLRP9, GEN1, RUNX2, GC, RHBG, KLHL5, SLC16A14, OR4K14, FSIP1, MEMO1P1, RTP1, RERE, TSHR, LOXHD1, TNRC18, USP2,
FOXK2, DMXL2, PPFIA4, SLC60A2, HLA-C, PKP2, NXF1, LRBA, SLC13A1, KIAA1671, CHRND, PRR5, PSMD2, RPS6KC1, FILIP1, DNAH2, SLC34A2, SEMG2, ATG2A, RAB6C, RPGRIP1, HIC2, GLIPR2, SEC16B, PATL1,
ZNF79, PRAMEF12, PUS1, TRAK2, NPIPB15, LRRC61, TCF4, PSG2, DBF4, ARRDC2, NRP1, ANKRD35, LRRC36, XIRP2, WDHD1, ARC, MICAL1, MIER1, PUM2, ADAM7, VAV3, TNXB, CATSPERB, MYH14, FLG,
PCDHB13, C1GALT1, HTT, CA8, ZDHHC1, NLRP4, PCDHB5, DOLK, ZFYVE16, SNX29, FAM53C, SPNS3, HERC1, CPA6, LRP2, ENPP7, PRMT9, LYZL1, COL13A1, LRRCC1, DPP10, TNFRSF13B, CPT2, CEP162, PPEF1,
TBL3, ZFHX3, GIGYF1, ITGBL1, SBF1, ADH1B, LIPA, ALDH5A1, NUP214, RFX3, PWP1, TOGARAM2, ABHD1, FASTKD4, FEZF2, FBN2, SLC4A5, MUC12, NBPF14, KRIT1, GFRAL, SH2D3C, IL37, SERPINA11, ATXN7L2,
MASP1, JMJD8, UBXN2B, PPARGC1A, MYT1L, IQCN, ITGB1, CRKL, FAT1, DPH1, LMNB2, HMCN1, FSBP, ZNF788P, TMEM39A, ERCC4, AKAP13, PRAMEF2, GRTP1, ZNF362, SCYL1, CCDC42, PREPL, CRLF1, ARFGEF3,
ATP12A, FGF18, SETD2, TIGD5, AGT, KARS1, PRSS58, FOLH1, ATP8B1, ABCA13, ZFP62, ANAPC4, HARS1, FCGBP, MUC16, ADAMTSL1, DICER1, CXXC1, DDX47, TTC27, SLF1, SLC18A2, ZNF180, LRP5, PCLO,
PRCC, ROCK2, SRCIN1, ITIH2, POM121, SACK1C, EIF3A, SIX2, CWF19L2, PLXNA1, PLA2G4F, EDDM3A, BCL2L12, MUC5AC, COL6A3, RGPD4, NUTM2G, EVPL, PIGG, LRRC75A, PPP2R2C, NBEAL1, INF2, DDX51, GRAMD1A,
THAP3, NUP188, ETAA1, PRKCG, MEGF10, OR5T2, KCNT1, EYA2, PWWP2A, BICD2, STX2, PAPOLA, ACE, HTR3D, USH2A, BAHD1, PCCA, TIGD2, DEFB135, CHIT1, CCDC144A, PRDM15, MUC21, MED31, TIMP2,
WDR49, PRB1, SVIL, SYAP1, GEMIN5, SCN9A, OR12D3, SLC24A4, ZNF823, JPT2, PTPRN2, ANGEL1, PIK3CA, CPAMD8, GPA33, NBPF10, QPCT, MNX1, SLC4A3, GFRA1, LMTK2, NSUN7, ALPK2, BRD9, CAMK4,
GOLGA5, KATNAL1, DNMBP, ARFGEF2, HLA-B, RYR2, PHKB, XPOT, SERPINA12, GPATCH8, ANK1, MED8, OR1I1, PSG6, SALL1, ATF2, SLC7A10, TRIM63, PAK1, BCLAF1, TSPAN1, IMPG2, DBF4B, PLCE1, CENPI,
MRPL50, LAMC2, CDH10, RALGDS, USE1, ACOT8, PSKH2, RYR3, NLRP5, EEF1D, A2ML1, CD36, VDAC3, PCDH10, LDLRAD1, GUCA1C, ZSCAN32, ZXDA, DYSF, SHROOM1, MIPEP, SRGAP3, KCNIP4, THRAP3, RHPN2,
CACNA1I, USP10, SPTBN5, SLC7A9, LAMA1, GTF2IRD2, SCN10A, HSPG2, LPA, MUC5B, SLCO1B1, BTBD2, ILF3, RTL1, PCDHB8, RPS6KA5, PHLPP2, PDP2, OR10G6, OR5T3, PSG1, PLSCR2, CAPN15, CSMD3, LARS2,
RHOBTB1, PKDREJ, AKNA, BRCA1, LAMB4, KCNAB1, NRXN1, ZNF280D, ABCB8, ZHX2, DVL1, HS3ST5, MACC1, THOP1, RPS3A, WSCD1, DZIP1L, MOCOS, KCNJ12, COX11, RUVBL2, ATRX, MYH1, CNGA3, VIL1,
ITK, MYO9B, NPHP3, FOXH1, CLIP1, NAPSB, ANKRD27, GABBR1, SEPTIN9, VIM, SORCS2, FOXD3, MANBA, TLR6, XPC, PNMA8A, POFUT2, USP50, SH3TC1, GSX1, TTN, WNK2, MUC17, FRMD6, GRIA2,
EPHA4, RPTN, GLUD2, CDH17, CENPE, ERCC5, KLHL8, MYH7, ZNF592, SGIP1, ZFYVE26, DMBT1, HYDIN, CD28, BARD1, DHX37, SPTLC3, KIF2B, CLDN10, SIPA1L2, HDAC9, TRARG1, KLHDC7A, OR2AE1, RGS9,
PTPN3, DIRAS2, CDS2, HOXA7, KCNU1, WNT5B, PTGS1, MAN1A1, ACSM2A, TRMT10C, SIDT1, ADGRB1, LGI1, OR14I1, ZNF536, SULT1A1, DENND4B, SLAMF1, RBSN, TIAM1, ADGRG7, SACS, LRRC1, CUL9, TGFBR2,
MGA, CUBN, DHRS2, MAP2K3, PTCH1, ZNF572, SLIT1, EEF1AKMT3, TSPAN9, ASTL, PDE4DIP, HRNR, EME2, KHDRBS3, ERCC8, EPCAM, CC2D1B, STRBP, ZNF396, OR10K1, RABL6, ACY3, PI4KA, MSR1, OR14J1,
GNPTAB, LRRIQ4, OSBPL5, FAM78A, MAP7D3, ACSBG2, ATP6V1C2, UGT2B15, MAP1A, PIEZO2, IRS1, DNASE2B, LRP6, NEB, APOBR, DPP6, PTBP2, GLCE, TENT2, FCF1, PRAMEF10, CERS1, PARD3B, PENK, PCNX1,
NLRP2, SIMC1, NLRP7, CRYBB3, MYO3B, VEPH1, ALMS1, YTHDC1, ARHGEF33, SSTR5, CNTN4, IFNAR1, MYO6, RNF19A, ADAMTSL4, TOE1

Gene list: GI-ME-N
